Abnormal Purkinje Cell Innervation MP:0003894
Mus musculus, Enrichr library MGI Mammalian Phenotype Level 4 2024

Set type: genes associated with a phenotype
Resource: http://www.informatics.jax.org/

Genes (9):
Dner, Cbln1, Tor1a, Plcb4, Atp2b2, Cacna1a, Grid2, Phyhipl, Cacng2
